regulation of artery morphogenesis
Homo sapiens, Gene Ontology annotations

Any process that modulates the frequency, rate or extent of artery morphogenesis.

Identifier: GO:1905651
Synonyms: regulation of arterial morphogenesis; regulation of arteriogenesis
Parent terms: is a regulation of anatomical structure morphogenesis
Regulates: regulates artery morphogenesis
Child terms with annotated genes: regulation of aorta morphogenesis (2); negative regulation of artery morphogenesis (4); positive regulation of artery morphogenesis (5)
Aspect: biological process
Evidence codes: ISS sequence or structural similarity

Genes annotated directly (1):
- MIR153-1 (microRNA 153-1): involved in, ISS (results in morphogenesis of mesenteric artery)

Further genes annotated to more specific terms (11):
MIR495, MIR29B1, RTN4, MIR329-1, MIR205, MDK, MIR494, NFATC3, EDN1, AKT3, MIR487B
